# congenital muscular dystrophy due to LMNA mutation

Organism: Mus musculus
Source: Rat Genome Database disease ontology annotations
Evidence codes: IAGP association of genotype and phenotype; ISO sequence orthology

A congenital muscular dystrophy characterized by autosomal dominant inheritance that has material basis in heterozygous mutation in the LMNA gene on chromosome 1q22.

Genes annotated directly (1):
- Lmna (lamin A): IAGP from MouseDO; ISO from CTD; ISO from OMIM; 3 more

Identifier: DOID:0110640
Synonyms: congenital muscular dystrophy LMNA-related; L-CMD; Mdcl
Parent terms: is a congenital muscular dystrophy; is a autosomal dominant disease; is a Laminopathies
